Organism: Mus musculus
Source: Gene Ontology annotations
Aspect: biological process
Evidence codes: IEA electronic annotation; ISO sequence orthology

Genes annotated directly (1):
- Hsd17b4 (hydroxysteroid (17-beta) dehydrogenase 4): involved in, IEA; ISO

Further genes annotated to more specific terms (1):
Abcd1

GO term: very long-chain fatty-acyl-CoA metabolic process
The chemical reactions and pathways involving very long-chain fatty-acyl-CoAs, any derivative of coenzyme A in which the sulfhydryl group is in a thioester linkage with a very long-chain fatty-acyl group. A very long-chain fatty acid has an aliphatic tail containing more than 22 carbons.
Identifier: GO:0036111
Synonyms: very long-chain fatty acyl CoA metabolic process; very long-chain fatty acyl-CoA metabolism
Parent terms: is a fatty-acyl-CoA metabolic process
Child terms with annotated genes: very long-chain fatty-acyl-CoA catabolic process (1)
